Organism: Aspergillus nidulans FGSC A4
Source: Gene Ontology annotations
Aspect: molecular function
Evidence codes: IBA biological aspect of ancestor; IEA electronic annotation

Genes annotated directly (3):
- ANIA_00806 (WD repeat protein): enables, IEA
- nap1 (histone chaperone NAP1): enables, IEA
- ANIA_06515 (protein GET4): enables, IBA

Further genes annotated to more specific terms (24):
ANIA_00405, ANIA_00819, ANIA_01161, ANIA_01526, ANIA_02991, ANIA_03834, ANIA_04728, ANIA_05625, ANIA_05724, ANIA_05951, ANIA_07047, ANIA_07205, ANIA_07440, ANIA_07475, ANIA_08059, ANIA_08229, ANIA_08236, ANIA_10191, ANIA_10367, spt16, swr1, tim10, tim13, tim9

GO term: protein carrier activity
Directly binding to a protein and delivering it either to an acceptor molecule or to a specific location.
Identifier: GO:0140597
Synonyms: protein carrier chaperone
Parent terms: is a molecular carrier activity
Child terms with annotated genes: membrane insertase activity (10); unfolded protein holdase activity (4); protein translocation chaperone activity (1); membrane protein dislocase activity (2); histone chaperone activity (8)
